Organism: Homo sapiens
Source: miEAA, NPInter mature

microRNAs (106):
hsa-miR-573, hsa-miR-1297, hsa-miR-4251, hsa-miR-744-3p, hsa-miR-4277, hsa-miR-506-3p, hsa-miR-320a-3p, hsa-miR-15a-3p, hsa-miR-584-5p, hsa-miR-19b-2-5p, hsa-miR-1179, hsa-miR-758-3p, hsa-miR-143-3p, hsa-miR-3123, hsa-miR-92a-1-5p, hsa-miR-26b-3p, hsa-miR-30e-3p, hsa-miR-497-3p, hsa-miR-1244, hsa-miR-181b-5p, hsa-miR-3129-5p, hsa-miR-498-5p, hsa-miR-520f-3p, hsa-miR-761, hsa-miR-374b-3p,
hsa-miR-16-1-3p, hsa-miR-19b-1-5p, hsa-miR-320b, hsa-miR-557, hsa-miR-181a-3p, hsa-miR-4262, hsa-miR-320d, hsa-miR-657, hsa-miR-543, hsa-miR-92b-3p, hsa-miR-30a-3p, hsa-miR-199a-3p, hsa-miR-4255, hsa-miR-26a-2-3p, hsa-miR-630, hsa-miR-512-3p, hsa-miR-675-3p, hsa-miR-382-5p, hsa-miR-4273, hsa-miR-4465, hsa-miR-202-3p, hsa-miR-103a-2-5p, hsa-miR-154-3p, hsa-miR-107, hsa-miR-4291,
hsa-miR-1208, hsa-miR-363-3p, hsa-miR-137-3p, hsa-miR-3143, hsa-miR-199b-3p, hsa-miR-4329, hsa-miR-1284, hsa-miR-548p, hsa-miR-2117, hsa-miR-6835-3p, hsa-miR-1197, hsa-miR-664a-3p, hsa-miR-410-3p, hsa-miR-802, hsa-miR-100-3p, hsa-miR-668-3p, hsa-miR-626, hsa-miR-586, hsa-miR-214-3p, hsa-miR-545-3p, hsa-miR-541-3p, hsa-miR-9-3p, hsa-miR-33a-3p, hsa-miR-32-3p, hsa-miR-509-3-5p,
hsa-miR-1286, hsa-miR-323a-3p, hsa-miR-320c, hsa-miR-539-5p, hsa-miR-1184, hsa-miR-181c-3p, hsa-miR-206, hsa-miR-1245a, hsa-miR-17-3p, hsa-miR-4306, hsa-miR-1205, hsa-miR-1301-3p, hsa-miR-544a, hsa-miR-367-3p, hsa-miR-338-3p, hsa-miR-185-3p, hsa-miR-3159, hsa-miR-548t-5p, hsa-miR-124-3p, hsa-miR-25-3p, hsa-miR-509-3p, hsa-miR-943, hsa-miR-19a-3p, hsa-miR-29b-2-5p, hsa-miR-181d-5p,
hsa-miR-208a-3p, hsa-miR-34a-3p, hsa-miR-34c-3p, hsa-miR-3120-3p, hsa-miR-1-3p, hsa-miR-30d-3p

microRNA set: COPS2
